urate metabolic process
Rattus norvegicus, Gene Ontology annotations

The chemical reactions and pathways involving urate, the anion of uric acid, 2,6,8-trioxypurine, the end product of purine metabolism in certain mammals and the main excretory product in uricotelic animals.

Identifier: GO:0046415
Synonyms: urate metabolism
Parent terms: is a small molecule metabolic process; is a purine-containing compound metabolic process
Child terms with annotated genes: urate catabolic process (3); urate biosynthetic process (6)
Aspect: biological process
Evidence codes: IEA electronic annotation; ISO sequence orthology

Genes annotated directly (5):
- Abcg2 (ATP binding cassette subfamily G member 2): involved in, ISO
- G6pc1 (glucose-6-phosphatase catalytic subunit 1): acts upstream of or within, ISO
- Gckr (glucokinase regulator): involved in, ISO
- Hfe (homeostatic iron regulator): acts upstream of or within, ISO
- Slc17a1 (solute carrier family 17 member 1): involved in, ISO

Genes annotated directly: involved in, IEA; ISO (5):
Carmil1, Slc16a9, Slc2a9, Slc17a3, Slc22a12

Further genes annotated to more specific terms (8):
Pnp, Prps1, Prps1l1, Prps1l3, Spp1, Uox, Urad, Urah
